F08G2.5
Caenorhabditis elegans, WormEnrichr library PPI Hubs BioGRID 2018

Set type: interaction partners of the named gene

Genes (25):
cbd-1, CC8.1, ccdc-47, eef-1A.1, eef-1B.1, fbxl-5, ftt-2, idpb-4, K08E7.5, lec-11, melo-1, mrpl-20, ncs-5, nhr-111, numr-1, pop-1, R10E4.1, rpl-19, rpl-4, rpl-7, tra-4, ugt-46, vdac-1, W03G1.5, Y39B6A.1
